# WAY-350926

Organism: Homo sapiens
Source: Probes & Drugs

Targets (6):
- FFP: biochemical pActivity 4.25
- KDM4E (lysine demethylase 4E): biochemical pActivity 4.85
- MAPT (microtubule associated protein tau): biochemical pActivity 4.8
- NPC1 (NPC intracellular cholesterol transporter 1): biochemical pActivity 6.45
- RAB9A (RAB9A, member RAS oncogene family): biochemical pActivity 6.45
- RORC (RAR related orphan receptor C): biochemical pActivity 5.12
